meiosis II (GO:0007135)
Saccharomyces cerevisiae, YeastEnrichr library GO Biological Process 2018

Set type: genes annotated to a Gene Ontology biological process

Genes (9):
SGO1, MMS22, CLB3, IRC15, RDH54, IPL1, IML3, SOH1, CSM1
